Organism: Homo sapiens
Source: Enrichr library Rare Diseases AutoRIF ARCHS4 Predictions
Set type: genes associated with a disease
Resource: https://amp.pharm.mssm.edu/geneshot/

Genes (200):
MRAS XIRP1 KCNJ12 PFKM MAP1A CORO6 KIF1C SMTNL2 DLG4 SGCA NFASC NEBL MYO18A HHATL ACO2 GPD1L PYGM SLC22A17 SPEG CKM SPHKAP PPP1R3C KIF1B SMYD1 CH17-472G23.4
SNTA1 SLC4A3 ATP1A2 ATP2A2 FBXO40 CLIC5 ABLIM2 DUSP26 GAS7 RPL3L HSPB3 AC013461.1 SPTBN4 SEMA6C CADM3 SLC25A4 NMRK2 MYADML2 SMARCD3 CLCN4 HSPB8 ENO3 TXLNB TRDN PRKACA
CAMK2B HRC LRRC2 MYOM1 POPDC2 MYLK3 DTNA SHISA4 BIN1 MLIP RCAN2 MYZAP STYXL2 KLHL38 DNAJB2 MYBPC3 APOBEC2 SMCO1 SRL PPP1R12B HSPB6 CACNB1 ART3 C10orf71 LDB3
LRRC14B TNNT3 COX6A2 MB MYH7B OBSCN HSPB2-C11orf52 ADCY5 CRY2 ASB2 TCAP CAVIN4 MYPN TMEM38A MYO18B PINK1 CAMK2A MYL3 LYNX1 CMYA5 UNC45B PPFIA4 NDRG4 SCN1B AKAP6
ASB10 CPT1B SYPL2 PGAM2 ZBTB47 XIRP2 CAP2 TEF SVIL OGDH KCNIP2 PDE4DIP PTP4A3 SEPTIN5 CASQ2 SGCG SLN MYOZ2 MFN2 CASQ1 NRAP FHL1 NPY6RP TACC2 SMPX
SCAMP5 PLCL1 DIRAS1 RBM24 SLC41A1 MYOZ1 SORBS1 HSPB7 DHRS7C WNK2 PEBP4 RUNDC3A PPP1R3A KLHL41 DES S100A1 DCAF6 MCF2L SYNPO TPPP PDLIM3 SYNPO2L LMOD2 FITM1 TRIM63
RP11-766F14.2 TNNC1 MYOM3 ADPRHL1 LRRC39 COBL SRPK3 ATP1A3 ASB11 MAPRE3 SORBS2 MYBPC1 RTN2 CSRP3 PLPP7 ALPK3 CAND2 MYH7 THRA CACNA1S FXYD1 KLHL31 MTURN CTNNA3 RIMS3
NDRG2 ITGA7 JPH2 SH3BGR MYOM2 PERM1 SYNM RBFOX1 FYCO1 FHOD3 BSN TTN GNAO1 ADSS1 ADAM11 KCNJ9 TOM1L2 MAP4 TRIM54 ACTN2 FABP3 KCNT1 PLN COQ8A CKMT2

Gene list: Jervell Lange-Nielsen syndrome
